Organism: Homo sapiens
Source: Rat Genome Database disease ontology annotations
Evidence codes: IAGP association of genotype and phenotype; IEP expression pattern

Genes annotated directly (2):
- SCN2A (sodium voltage-gated channel alpha subunit 2): IAGP from ClinVar
- TLR2 (toll like receptor 2): IEP PMID:24617037

Disease: molluscum contagiosum
A viral infectious disease that results in infection located in skin, has material basis in Molluscum contagiosum virus (Molluscipoxvirus molluscum), which is transmitted by contact with the skin, and transmitted by fomites. The infection has symptom lesions which are flesh-colored with a pit in the center.
Identifier: DOID:8867
Parent terms: is a milker's nodule; is a Viral Skin Diseases
